LINCS Kinativ Kinase Inhibitor Bioactivity Profiles
Organism: Homo sapiens
Source: Harmonizome
Percent inhibition of kinases by small molecules measured in cell lysates

## XMD11-85h_PC-3
Genes: PIK3CB

## XMD16-144_PC-3
Genes: PRKAA2, PRKAA1

## QL-X-138_BCWM.1
Genes: GSK3B, GCK

## XMD-12_PC-3
Genes: PRKAA2, PRKAA1

## XMD8-85_PC-3
Genes: PTK2

## XMD8-92_PC-3
Genes: PIK3CB

